Phenotype: abnormal endolymphatic sac topology
Species: Mus musculus
Database: Mouse Genome Informatics, Mammalian Phenotype annotations of single-gene genotypes
Description: abnormal position of the dilated blind extremity of the endolymphatic duct, which lies external to the dura on the posterior aspect of the petrous part of the temporal bone
Identifier: MP:0013918
Synonyms: abnormal Bottcher space topology; abnormal Cotunnius space topology; abnormal sacculus endolymphaticus topology; abnormal saccus endolymphaticu topology
Parent terms: is a abnormal endolymphatic duct morphology

Genes whose perturbation gives this phenotype (1):
- Traf6 (TNF receptor-associated factor 6): Traf6<tm2a(EUCOMM)Wtsi>/Traf6<tm2a(EUCOMM)Wtsi>
